Organism: Danio rerio
Source: Gene Ontology annotations
Aspect: biological process
Evidence codes: IMP mutant phenotype

Genes annotated directly (1):
- mlh1 (mutL homolog 1, colon cancer, nonpolyposis type 2 (E. coli)): acts upstream of or within, IMP PMID:17237513

GO term: meiotic metaphase I homologous chromosome alignment
A cell cycle process whereby homlogous chromosomes are positioned in a specific order and orientation at the metaphase plate (spindle equator) by the spindle machinery and centromere/kinetochore arrangement during meiosis I chromosome segregation. This alignment ensures that each daughter cell will receive the correct number of chromosomes during cell division.
Identifier: GO:0043060
Synonyms: meiotic metaphase I chromosome alignment
Parent terms: is a meiotic metaphase chromosome alignment; part of homologous chromosome segregation
